Organism: Candida tropicalis MYA-3404
Source: Gene Ontology annotations
Aspect: biological process
Evidence codes: IEA electronic annotation

Genes annotated directly (1):
- MRR1 (Mrr1p): acts upstream of or within, IEA

Further genes annotated to more specific terms (1):
CTRG_02543

GO term: response to methylglyoxal
Any process that results in a change in state or activity of a cell or an organism (in terms of movement, secretion, enzyme production, gene expression, etc.) as a result of a methylglyoxal stimulus. Methylglyoxal is a 2-oxoaldehyde derived from propanal.
Identifier: GO:0051595
Synonyms: response to pyruvaldehyde
Parent terms: is a response to ketone
Child terms with annotated genes: cellular response to methylglyoxal (1)
